FOXL2 (forkhead box L2)
Homo sapiens, ChEA3 tissue library, muscle

Content: genes co-expressed with the factor in samples of this tissue

Co-expressed genes (300):
PLCB3, ITPKA, SURF4, ACTG1, RP11-108N13.1, FLNA, CLIC1, VGF, CORO1C, CAP1, CDK5R2, TPM4, ARHGEF18, VIM, PGM2, MSN, RP11-381E24.1, CPNE7, NRIP3, H4C14, DCBLD1, MTCL3, FOXD1, HS3ST3A1, PDIA4,
MYH9, ZNF804A, TLN1, ACTN4, RAP1GDS1, FJX1, METTL27, SPATA2L, PIEZO1, VANGL1, KRT34, H3C15, H3C14, CEP55, TMEM158, SLC52A2, TNFRSF10D, RP11-575G13.2, NPTX2, CCIN, LMAN2, ACTB, TUBA1C, SHCBP1, SND1,
LRRC59, STC2, AMIGO2, PIK3CD, ASAP2, P4HB, GANAB, MEX3D, DDOST, CLTA, TGFBI, NIBAN2, SARDH, LMNB2, MFSD12, SMPD2, PFN1, ANO10, PLOD1, APMAP, VASP, ACLY, WDR1, SLBP, RP11-502M1.1,
RPN1, CKAP4, LRRC8A, ERCC2, RP11-253M7.3, ACTN1, ALG1, POC1A, IGKV1OR-2, E2F7, PDIA6, SV2A, RPL23AP33, ACTR3, LASP1, ARHGEF28, MYEOV, SSR3, MELK, FOXO3B, SEC23B, BMAL2, ITGB5, RP11-381E24.4, PYCR3,
PRR7, MGAT2, SUSD5, SLC7A11, LRP11, KIF7, SDC1, ARHGAP11A, SCRN1, TEKTIP1, CYFIP1, CGB8, ANXA2, CLPTM1L, ASL, COLGALT1, CLIP2, CTB-60B18.15, AXL, ERLIN1, SHC1, CDH24, ADAM9, ANXA2P2, ARL6IP1,
PDLIM4, P3H3, RHOC, DLK2, AP2M1, ARPC4, SPC24, GNAI2, MAN2A1, SLC7A5P1, ARSJ, ITPR3, ANLN, ESPNL, DYRK3, ITGB1, TWF1, PLEKHB2, AK5, TCIRG1, DGKQ, CTB-60B18.6, TRIP6, CFL1, NCLN,
ERI1, PI4K2B, MYO9B, WDHD1, DTD1, SERPINE1, CIT, TLCD1, PDIA3, MCM5, H2AX, TUBB3, SEC61A1, RACGAP1, VEGFC, RIC8A, SEMA7A, LMF2, CELSR3, ZDHHC20, ATP5MC1P4, AP1S1, NOG, XPO6, REEP4,
COPA, ESYT1, CHPF2, HMGXB3, RAB34, DNAJC5, P4HA2, TMEM121, KNL1, CDR2L, NQO1, CNN3, UBE2S, DKK1, PRKCSH, COPG1, ASPM, IQGAP3, CNPY3, CGB2, DPY19L1, TBL2, CAPN2, M6PR, RP11-163O19.8,
PROSER2, CENPI, B3GNT9, GGH, GTF2E2, JOSD1, LDAH, GNB4, PTPN9, B3GAT3, CNTROB, EIF2AK4, SOAT1, B3GALT6, CEP164, BCAR3, FANCB, DBH, CTTN, ITGA3, RBM15B, H4C2, FRMD6, PFKL, TNFRSF10B,
MICAL1, CAPZA1, SKA3, TDP1, MTA2, SH3GL1, SLC7A1, VKORC1, TM9SF1, PACSIN2, TLCD3A, RNF215, AEN, RIN1, CANT1, LRRC45, HPS6, STT3A, TWIST1, KLF16, RP11-564D11.3, TMED9, NACC1, SLC25A22, FBXW9,
FOSL1, SSR2, PLOD3, FUCA2, RAB35, TIGD2, CATSPER1, LIMK1, SYDE1, GUK1, RGS19, GALK1, PTTG1IP, UGGT1, PES1, ELOVL1, CD63, GMPPA, CIP2A, NRM, RPL29P19, RCN3, ADAMTS6, CORO1B, MEAK7,
COTL1, KIF23, CALR, DIAPH3, KIF20B, POFUT1, CAMK2N2, ACTR2, RP11-295P22.2, COPB1, NT5DC2, UNC45A, NTF6B, TM9SF3, XPNPEP1, EMC1, RASA3, PXDN, RAB3B, ARHGDIA, ELK3, AC009237.17, AC009238.7, TOR1A, CTB-60B18.17
